GO term: phosphatidylinositol 3-kinase activator activity
Species: Mus musculus
Database: Gene Ontology annotations
Description: Binds to and increases the activity of a phosphatidylinositol 3-kinase (PI3K).
Identifier: GO:0141038
Parent terms: is a phosphatidylinositol 3-kinase regulator activity
Aspect: molecular function
Evidence codes: IEA electronic annotation; IMP mutant phenotype; ISO sequence orthology

Genes annotated directly (7):
- Irs1 (insulin receptor substrate 1): enables, IMP PMID:11375348; IEA
- Irs2 (insulin receptor substrate 2): enables, IMP (part of positive regulation of phosphatidylinositol 3-kinase/protein kinase B signal transduction; occurs in adipocyte) PMID:11375348; IEA
- Irs3 (insulin receptor substrate 3): enables, IMP (part of positive regulation of phosphatidylinositol 3-kinase/protein kinase B signal transduction; occurs in adipocyte) PMID:11375348
- Irs4 (insulin receptor substrate 4): enables, IEA
- Lyn (Lyn proto-oncogene, Src family tyrosine kinase): enables, IMP PMID:8128248
- Prkd1 (protein kinase D1): enables, IEA; ISO
- Sh3glb1 (SH3-domain GRB2-like B1 (endophilin)): enables, IMP PMID:17891140
